# CRP

Organism: Homo sapiens
Source: miEAA, NPInter mature

microRNAs (38):
- hsa-miR-15b-3p
- hsa-miR-27a-3p
- hsa-miR-500a-3p
- hsa-miR-4283
- hsa-miR-221-3p
- hsa-miR-500b-5p
- hsa-miR-195-3p
- hsa-miR-15a-3p
- hsa-miR-185-3p
- hsa-miR-3184-5p
- hsa-miR-196a-3p
- hsa-miR-218-1-3p
- hsa-miR-934
- hsa-miR-323a-3p
- hsa-miR-497-3p
- hsa-miR-711
- hsa-miR-137-3p
- hsa-miR-455-3p
- hsa-miR-30d-3p
- hsa-miR-30b-3p
- hsa-miR-7-2-3p
- hsa-miR-362-3p
- hsa-miR-183-3p
- hsa-miR-631
- hsa-miR-1285-3p
- hsa-miR-30a-3p
- hsa-miR-3180-3p
- hsa-miR-30e-3p
- hsa-miR-16-1-3p
- hsa-miR-150-3p
- hsa-miR-3189-3p
- hsa-miR-424-3p
- hsa-miR-612
- hsa-miR-423-3p
- hsa-miR-186-3p
- hsa-miR-30c-1-3p
- hsa-miR-27b-3p
- hsa-miR-1207-3p
